Breast_Troester06_3genes-up_DOX-ME16C
Homo sapiens, GeneSigDB

3 positive significant genes in DOX-treated ME16C cells removed AGI_HUM1_OLIGO from probe id column  splitted right column into Description and GeneBank/RefSeq Id

Tissue: Breast
Study organism: Human
Platform: Agilent_Human1A
Source paper: PMID 17150101, TableS1f1

Genes (3):
RAD18, FGFBP1, SFRP1
